# negative regulation of Rho-dependent protein serine/threonine kinase activity (GO:2000299)

Organism: Homo sapiens
Source: miEAA, GO Annotations indirect mature

microRNAs (14):
- hsa-miR-124-3p
- hsa-miR-129-5p
- hsa-miR-130b-3p
- hsa-miR-19b-3p
- hsa-miR-26b-5p
- hsa-miR-335-5p
- hsa-miR-33a-5p
- hsa-miR-33b-5p
- hsa-miR-3680-3p
- hsa-miR-450b-5p
- hsa-miR-507
- hsa-miR-557
- hsa-miR-93-5p
- hsa-miR-98-5p
